Disease: Muscular Dystrophies
Species: Homo sapiens
Database: Comparative Toxicogenomics Database
Identifier: MESH:D009136

Marker or mechanism genes (9):
- COL6A1 (collagen type VI alpha 1 chain): PMID 20716577
- FKTN (fukutin): PMID 16531417
- FKRP (fukutin related protein): PMID 29571322
- SELENON (selenoprotein N): PMID 17123513
- LAMA2 (laminin subunit alpha 2): PMID 18074402, 22906800
- PRIMA1 (proline rich membrane anchor 1): PMID 22906800
- DMD (dystrophin): PMID 10797403, 17440445, 20805873, 22906800
- BCHE (butyrylcholinesterase): PMID 22906800
- ACHE (acetylcholinesterase (Yt blood group)): PMID 22906800

Therapeutic target genes (1):
- DMD (dystrophin): PMID 10797403, 17440445, 20805873, 22906800
